microRNA set: GO0006730 one carbon metabolic process
Species: Mus musculus
Database: miEAA, miRWalk GO mature

microRNAs (14):
mmu-let-7b-5p mmu-miR-124-3p mmu-miR-149-5p mmu-miR-15a-5p mmu-miR-181a-5p mmu-miR-223-3p mmu-miR-26a-5p mmu-miR-301b-3p mmu-miR-30e-5p mmu-miR-34b-5p mmu-miR-362-5p mmu-miR-425-5p mmu-miR-541-5p mmu-miR-9-5p
